Organism: Caenorhabditis elegans
Source: WormEnrichr library GO Biological Process GeneRIF Predicted zscore
Set type: genes predicted for the term from their co-expression with genes already linked to it

Genes (200):
tbp-1, vrk-1, spd-2, Y106G6H.6, trcs-2, sur-2, act-2, tbb-1, sin-3, klc-1, mcm-6, pole-1, ubq-1, lin-53, icp-1, T16G12.6, ctf-4, eri-1, him-10, hcp-1, mcm-2, dsh-2, him-1, hrpf-2, gon-4,
zif-1, mes-1, npp-10, zipt-2.4, F12F6.1, mcm-3, K09E3.7, rpa-1, lag-1, ubc-25, swsn-2.2, gon-14, mcm-4, capg-2, patr-1, srgp-1, dnsn-1, cdc-5L, zen-4, cdk-1, npp-23, ced-9, F14D7.2, spn-4, skp-1,
mat-1, fzy-1, ani-1, mcm-5, R09A8.2, F41G3.6, ndc-80, bath-42, cdc-25.1, cyk-4, plk-1, slx-1, W06B4.1, mex-6, knl-1, swsn-7, ergo-1, Y77E11A.7, scc-1, F46B6.5, top-2, gld-3, drsh-1, lin-35, tba-1,
usip-1, cpb-3, W03C9.2, nasp-2, efl-1, ifet-1, lin-54, ccep-97, zyg-12, sun-1, pig-1, mex-5, slc-17.2, rad-51, npp-5, tsp-12, snpc-4, hsr-9, tftc-3, dpf-3, C08F8.3, him-17, ung-1, drp-1, cyb-1,
hel-1, K02F6.7, mcm-7, sel-10, dscc-1, T24D1.2, cfim-2, mbtr-1, meg-2, isw-1, pcn-1, czw-1, hira-1, sumv-1, set-21, rpb-3, brf-1, pash-1, dpl-1, rae-1, fsn-1, orc-1, mcm-10, orc-4, F09G2.8,
T05F1.2, mes-4, tim-1, rfc-3, lex-1, C50B6.3, tdp-1, noca-1, tlk-1, apr-1, smc-5, dsb-2, cdl-1, imb-2, mre-11, T19H12.2, meg-3, rba-1, hcp-6, pold-1, Y24F12A.1, rcor-1, B0205.9, ulp-2, spt-16,
meg-4, citk-2, mip-2, sna-2, emb-5, mei-1, wago-1, orc-5, F10E9.3, hcf-1, mig-5, sup-17, mex-1, ddx-17, dnj-5, aptf-3, wee-1.3, F40F8.11, F23D12.2, F26A1.1, prp-19, lrr-1, picc-1, npp-19, lmn-1,
unc-59, crml-1, C49F5.6, tbg-1, mlh-1, dut-1, set-4, npp-8, F14H3.6, ubr-5, pri-1, meg-1, F52B5.2, mdt-8, glh-3, ints-7, pgap-1, wdr-5.1, kle-2, jhdm-1, rif-1.1, W04D2.4, T07C4.3, ari-1.4, rnr-1

Gene list: regulation of cell cycle process (GO:0010564)
